# gdf9

Organism: Homo sapiens
Source: Harmonizome dataset GeneRIF Biological Term Annotations
Set type: biological term
Association: gene-biological term associations from literature-supported statements describing functions of genes
Measurement: association by literature curation

growth differentiation factor 9. This gene encodes a member of the transforming growth factor-beta superfamily. The encoded preproprotein is processed into a secreted factor that is required for ovarian folliculogenesis. Alternative splicing results in multiple transcript variants. [provided by RefSeq, Jan 2014] (NCBI Entrez Gene Database, 2661)

Genes (16):
- AMHR2 (anti-Mullerian hormone receptor type 2)
- FOXL2 (forkhead box L2)
- INHBA (inhibin subunit beta A)
- BMP15 (bone morphogenetic protein 15)
- CDC6 (cell division cycle 6)
- PTK2 (protein tyrosine kinase 2)
- FST (follistatin)
- STAR (steroidogenic acute regulatory protein)
- PXN (paxillin)
- SMAD3 (SMAD family member 3)
- MAPK1 (mitogen-activated protein kinase 1)
- GDF9 (growth differentiation factor 9)
- FSTL3 (follistatin like 3)
- TGFBR1 (transforming growth factor beta receptor 1)
- AMH (anti-Mullerian hormone)
- MAPK3 (mitogen-activated protein kinase 3)
